Organism: Candida albicans SC5314
Source: Gene Ontology annotations
Aspect: biological process
Evidence codes: IBA biological aspect of ancestor; IDA direct assay; IEA electronic annotation; ISS sequence or structural similarity

Genes annotated directly (11):
- SAP1 (aspartyl protease SAP1): acts upstream of or within, IDA PMID:11004559; IDA PMID:21646240
- SAP10 (aspartyl protease SAP10): acts upstream of or within, IDA PMID:21646240; IEA
- SAP7 (Sap7p): acts upstream of or within, IDA PMID:21646240; IDA PMID:22384266; IEA
- SAP4 (Sap4p): acts upstream of or within, IDA PMID:21646240; IEA
- SAP2 (Sap2p): acts upstream of or within, IDA PMID:11004559; IDA PMID:21646240
- SAP8 (Sap8p): acts upstream of or within, IDA PMID:21646240; IEA
- SAP6 (aspartyl protease SAP6): acts upstream of or within, IDA PMID:11004559; IDA PMID:21646240
- PRB1 (Prb1p): acts upstream of or within, IEA; ISS PMID:12455710
- SAP9 (aspartyl protease): acts upstream of or within, IDA PMID:25123351; IDA PMID:21646240; IEA
- SAP3 (aspartyl protease SAP3): acts upstream of or within, IDA PMID:11004559; IDA PMID:21646240
- SAP5 (Sap5p): acts upstream of or within, IDA PMID:21646240; IEA

Genes annotated directly: acts upstream of or within, IEA (31):
- AFG3 (AAA family ATPase)
- APR1 (proteinase A)
- CAALFM_C207650CA (uncharacterized protein)
- CAALFM_C301670WA (uncharacterized protein)
- CAALFM_C305360CA (uncharacterized protein)
- CAALFM_C406850CA (methionine aminopeptidase)
- CAALFM_C603960WA (dipeptidyl-peptidase III)
- CAALFM_C604080WA (methionine aminopeptidase)
- CAALFM_C703860WA (proteinase B)
- CAALFM_CR00660WA (uncharacterized protein)
- CPY1 (carboxypeptidase C)
- ECM14 (putative metallocarboxypeptidase)
- ESP1 (separase)
- GPI8 (GPI-anchor transamidase)
- IMP1 (endopeptidase catalytic subunit)
- IMP2 (endopeptidase catalytic subunit)
- LAP3 (bleomycin hydrolase)
- LAP4 (Lap4p)
- LAP41 (metalloaminopeptidase)
- LKH1 (bifunctional aminopeptidase/epoxide hydrolase)
- NMA111 (Nma111p)
- OCT1
- OMA1
- PRC2 (Prc2p)
- PRC3 (carboxypeptidase C)
- RBD1 (Rbd1p)
- STE24 (zinc metalloprotease)
- ULP1 (Ulp1p)
- ULP2 (SUMO protease)
- ULP3 (SUMO protease)
- YPS7 (putative aspartic endopeptidase)

Genes annotated directly: acts upstream of or within, IEA | involved in, IBA (11):
- APE2 (metallo-aminopeptidase)
- CAALFM_C105670WA (putative aminopeptidase)
- MCA1 (Ca(2+)-dependent cysteine protease)
- DAP2 (Dap2p)
- CAALFM_C604650WA (uncharacterized protein)
- SAP98 (Sap98p)
- APE3 (Ape3p)
- CAALFM_C604180WA (uncharacterized protein)
- STE13 (Ste13p)
- RIM13 (Rim13p)
- SAP99 (Sap99p)

Genes annotated directly: involved in, IBA (5):
- CAALFM_C105930CA (glutamine amidotransferase subunit)
- CAALFM_C114450CA (putative Xaa-Pro dipeptidase)
- CAALFM_C303560WA (aminopeptidase)
- CAALFM_C504300CA (metallodipeptidase)
- DDI1 (Ddi1p)

Shown not to apply (1):
- ECM14 : involved in, IBA

Further genes annotated to more specific terms (16):
- CAALFM_C101950CA (uncharacterized protein)
- KEX1
- SNF7 (ESCRT-III subunit protein)
- VPS23 (ubiquitin-binding ESCRT-I subunit protein)
- VPS36 (ESCRT-II subunit protein)
- VPS28 (ESCRT-I subunit protein)
- KEX2 (kexin)
- CAALFM_C601470WA (uncharacterized protein)
- DFG16 (Dfg16p)
- VPS34 (phosphatidylinositol 3-kinase)
- CAALFM_CR03220CA (cysteine protease)
- RCE1 (CAAX prenyl protease)
- CAALFM_C206950CA (putative metalloprotease)
- CAALFM_C302030WA (rhomboid protease)
- CAALFM_C200700WA (m-AAA protease subunit)
- ENV7

GO term: proteolysis
The hydrolysis of proteins into smaller polypeptides and/or amino acids by cleavage of their peptide bonds.
Identifier: GO:0006508
Synonyms: peptidolysis
Parent terms: is a protein metabolic process
Child terms with annotated genes: protein processing (31)
